Gene set: PMC10459248__F2
Species: Homo sapiens
Database: Harmonizome dataset PFOCR Pathway Figure Associations 2024
Description: Cellular pathways modulated by ASFV (Pathway Figure Optical Character Recognition, )
Study: PMC10459248
Link: https://pfocr.wikipathways.org/figures/PMC10459248__F2.html
Set type: pathway
Association: protein-pathway associations extracted from figures in published literature
Measurement: association by literature curation

Genes (32):
- TRIM21 (tripartite motif containing 21)
- STAT2 (signal transducer and activator of transcription 2)
- VPS39 (VPS39 subunit of HOPS complex)
- PPP3CA (protein phosphatase 3 catalytic subunit alpha)
- CD58 (CD58 molecule)
- STAT1 (signal transducer and activator of transcription 1)
- IFNLR1 (interferon lambda receptor 1)
- KPNA4 (karyopherin subunit alpha 4)
- CSF2RA (colony stimulating factor 2 receptor subunit alpha)
- KPNA2 (karyopherin subunit alpha 2)
- TYK2 (tyrosine kinase 2)
- ULK1 (unc-51 like autophagy activating kinase 1)
- IL10RB (interleukin 10 receptor subunit beta)
- IFNAR2 (interferon alpha and beta receptor subunit 2)
- IRF9 (interferon regulatory factor 9)
- NPC1 (NPC intracellular cholesterol transporter 1)
- JAK2 (Janus kinase 2)
- JAK1 (Janus kinase 1)
- IRF7 (interferon regulatory factor 7)
- EP300 (EP300 lysine acetyltransferase)
- STAT3 (signal transducer and activator of transcription 3)
- IFNGR2 (interferon gamma receptor 2)
- IFNAR1 (interferon alpha and beta receptor subunit 1)
- NLRP3 (NLR family pyrin domain containing 3)
- LAMP2 (lysosome associated membrane protein 2)
- IRF3 (interferon regulatory factor 3)
- CD1D (CD1d molecule)
- LAMP1 (lysosome associated membrane protein 1)
- CD163 (CD163 molecule)
- IFNGR1 (interferon gamma receptor 1)
- CGAS (cyclic GMP-AMP synthase)
- KPNA3 (karyopherin subunit alpha 3)
